Organism: Macaca mulatta
Source: Gene Ontology annotations
Aspect: molecular function
Evidence codes: IEA electronic annotation

Genes annotated directly (2):
- ADH1A2 (alcohol dehydrogenase 1A2 (class I), alpha polypeptide): enables, IEA
- ADH5 (alcohol dehydrogenase 5 (class III), chi polypeptide): enables, IEA

GO term: 3-methylbutanal reductase (NADH) activity
Catalysis of the reaction: 3-methylbutanol + NAD+ = 3-methylbutanal + NADH + H+. 3-methylbutanal is also known as isovaleraldehyde.
Identifier: GO:0052676
Synonyms: 3-methylbutanal reductase (NAD) activity; 3-methylbutanol:NAD oxidoreductase activity; 3-methylbutyraldehyde reductase (NAD) activity; isoamyl alcohol oxidase (NAD) activity
Parent terms: is a alcohol dehydrogenase (NAD+) activity; is a 3-methylbutanal reductase [NAD(P)H] activity
